Silene chalcedonica: curated Gene Ontology annotations
Source: UniProt-GOA
Evidence codes: IDA direct assay

RNA glycosylase activity (molecular function, GO:0030597)
- P85101 (Ribosome-inactivating protein lychnin): enables, IDA PMID:2248976

rRNA N-glycosylase activity (molecular function, GO:0030598)
- P85101: enables, IDA PMID:2248976

negative regulation of translation (biological process, GO:0017148)
- P85101: involved in, IDA PMID:2248976
